Organism: Homo sapiens
Source: Harmonizome dataset Reactome Pathways 2024
Set type: pathway
Association: protein-pathway associations from curated pathways
Measurement: association by literature curation

Genes (13):
- H1-0 (H1.0 linker histone)
- DFFB (DNA fragmentation factor subunit beta)
- H1-4 (H1.4 linker histone, cluster member)
- H1-1 (H1.1 linker histone, cluster member)
- HMGB2 (high mobility group box 2)
- DFFA (DNA fragmentation factor subunit alpha)
- H1-3 (H1.3 linker histone, cluster member)
- H1-2 (H1.2 linker histone, cluster member)
- KPNA1 (karyopherin subunit alpha 1)
- HMGB1 (high mobility group box 1)
- CASP3 (caspase 3)
- KPNB1 (karyopherin subunit beta 1)
- H1-5 (H1.5 linker histone, cluster member)

Gene list: Apoptosis induced DNA fragmentation
Link: https://reactome.org/PathwayBrowser/#/R-HSA-140342
